# dilated cardiomyopathy 1HH

Organism: Drosophila melanogaster
Source: Alliance of Genome Resources disease annotations
Evidence codes: IEA electronic annotation

A dilated cardiomyopathy that has material basis in mutation in the BAG3 gene on chromosome 10q26.11.

Associated genes (1):
- stv (starvin): implicated via orthology, IEA based on BAG3 (Hsa), Bag3 (Mmu)

Identifier: DOID:0110448
Synonyms: CMD1HH
Parent terms: is a autosomal dominant disease; is a dilated cardiomyopathy
